18081427-TableS7
Mus musculus, Enrichr library GeneSigDB

Study: PMID:18081427
Set type: gene signatures transcribed from tables of published papers
Resource: https://pubmed.ncbi.nlm.nih.gov/22110038/

Genes (556):
1110002L01Rik, Yae1d1, 1700012B09Rik, Dcph1, Ccsap, Coa6, Qng1, Zfp932, Dynap, 2310057M21Rik, Ntpcr, Katnbl1, Pinx1, Vma21, Fsaf1, C9orf72, Anapc15, Meak7, 4921524J17Rik, 4930553M12Rik, Mgarp, Cfap97, Ints13, Gm16525, Dubr,
Caap1, Smim7, Tigar, Aars1, Abcb10, Abce1, Abhd5, AC027184.4, AC102441.1, AC102874.1, AC105336.1, AC107822.5, AC109311.1, AC117663.2, AC122916.1, AC148011.4, AC152164.1, AC154014.1, AC156506.1, AC168060.2, Acsl1, Actl6a, Afg3l1, Aimp2, Akr1b1,
AL589670.1, Alg11, Alkbh1, Anapc10, Ankrd1, Ankrd11, Ankrd26, Ankrd37, Ankrd49, Ankrd6, Ap1s2, Ap4e1, Apcdd1, Aqp1, Areg, Arhgef18, Armc1, Armc6, Armc8, Arv1, Asb1, Asns, Atp1b1, Atp6v0a2, Axl,
Bag4, Bbs12, Bbs7, Bbs9, BC049349, BC056474, Bcat1, Bdnf, Bnc1, Bpgm, Brd7, Brf2, Bub3, Bysl, Bzw1, Camk2d, Cbfb, Cc2d2a, Ccar1, Ccdc43, Ccdc80, Ccl2, Ccl5, Ccl6, Ccn1,
Ccn3, Cct4, Cdkn1a, Cdkn2aip, Cenpu, Cep76, Cert1, Cgref1, Chd8, Chdh, Ciao2b, Clcf1, Clcn3, Clec4d, Cmtr2, Cnep1r1, Cnot7, Cobll1, Cog2, Cog8, Col5a3, Col6a3, Cops7b, Coro2a, Cpe,
Cpsf2, CR974430.1, Crnkl1, Cryab, Csf2ra, Csnk1g3, Csnk2a2, Csprs, Csrnp1, Cstf1, Cstf2, CT868734.1, Ctu2, Cul4a, Cxcl10, Cyb5b, Cyld, Cyp2d33-ps, Cyrib, Cytip, Trappc11, D10627, Tasor, Tcaim, Dcaf15,
Dctd, Dctn6, Dcun1d2, Ddx19b, Ddx28, Ddx39a, Dhodh, Dhps, Dis3, Dixdc1, Dkc1, Dnaja4, Dnajb1, Dph3, Dppa5a, Dr1, Dse, Dsg2, Dtwd1, Dus2, Dus4l, E2f2, Cgas, Eaf1, Edc4,
Egln1, Eif2s2, Eif4e, Eif4g2, Eif5, Eipr1, Elavl1, Elmod1, Elmod2, Elovl7, Elp1, Emc6, Emp2, Epdr1, Eps8, Ercc8, Etnk1, Etv3, Exo5, Fam110c, Vcf2, Far1, Fastkd1, Tbrg4, Fbp2,
Fbxo33, Fkbp11, Flacc1, Flrt3, Flt4, Fndc3c1, Fstl3, Fubp1, Fut4, Gabarapl2, Galnt2, Galnt7, Gart, Gclm, Gcsh, Gdap2, Gfer, Gfod1, Gin1, Gins3, Gipc2, Glg1, Gmfb, Gnb4, Gng11,
Gnpat, Golga7, Gpatch4, Gpd2, Gpn2, Gpr146, Gpr176, Gpx1, Gspt1, Gsta4, Gtf2e2, Gtpbp3, Hars1, Haus2, Hbegf, Hccs, Heatr3, Hira, Hnrnpab, Hoxb5, Hspa1b, Hspbap1, Hus1, Ido1, Ier2,
Ifrd1, Il24, Il2rg, Ing1, Ints10, Ints2, Itfg1, Itgb1, Itpa, Kbtbd8, Kcnk6, Kctd11, Kctd4, Kctd9, Kdm8, Kif21a, Klhl2, Klk10, Kmt5b, Kpna2, Kras, Krr1, Krt10, Krt27, Lamc3,
Lancl2, Lca5, Lce1f, Lce1i, Lcorl, Ldaf1, Leprotl1, Lias, Lipg, Lnpk, Lrp11, Lrrc28, Lrrc59, Lsm1, Lsm4, Lsm6, Ltbp1, Lyar, Lypla1, Macrod2, Magt1, Mak16, Map6, Matn2, Mbtps2,
Mcf2l, Mcm5, Med8, Mgll, Mindy3, Mitd1, Mmgt1, Mmp1b, Mon1b, Morc3, Mphosph6, Mreg, Mrpl19, Mrpl35, Mrps18b, Mrps31, Map1b, Mthfd2, Mthfsd, Mtm1, Mtmr11, Mtmr9, Myo5a, N4bp1, Naa15,
Naa16, Naa25, Nars2, Nat2, Nav3, Ncbp1, Ndrg4, Ndufb7, Necap1, Nif3l1, Ninl, Nip7, Nipal1, Nob1, Nppb, Nr2c2ap, Nrp1, Nt5dc1, Nubp1, Nubp2, Nup133, Nup93, Oasl1, Odc1, Ogfod1,
Ogt, Olfm1, Orc2, Orc4, Orc5, Osbpl8, Paqr3, Pard3, Pcmt1, Pcyt1b, Pdf, Pdp2, Pdss1, Pgbd1, Phex, Phip, Phtf2, Pip5k1b, Plaa, Plat, Plek2, Plekhg4, Plpbp, Plpp5, Polb,
Polr1e, Polr1f, Polr2c, Ppip5k2, Ppp1r11, Ppp2ca, Ppp2r5c, Preb, Prkaca, Prmt7, Prss23, Psmd1, Psmd7, Ptcd2, Ptp4a1, Pus7l, Pvr, Pwp1, Rab4a, Ran, Rapgef3, Rapgef5, Rbfox2, Rbm14, Rbm34,
Rbmxl1, Repin1, Rexo4, Rfwd3, Rin1, Riok3, Riox2, Rlim, Rnd1, Rnf170, Rnf39, Rngtt, RP23-136C22.3, RP23-167A12.3, RP23-244H7.4, RP23-289H16.4, RP23-354A24.2, RP23-354L12.1, RP23-385C16.1, RP23-3G8.1, RP23-418H15.1, RP23-50H13.3, RP23-85A17.8, Rps13, Rwdd4a,
Sacs, Sall1, Sap30, Scoc, Sec13, Seh1l, Selenoi, Selenow, Sema5a, Serpinb2, Serpinb6a, Serpinb6b, Serpinb7, Sertad1, Setd6, Sf3b3, Sgf29, Sgk1, Sgms2, Sh3gl3, Sipa1l2, Slc16a3, Slc18a2, Slc19a1, Slc25a24,
Slc25a36, Slc36a4, Slc39a14, Slc7a6, Slc7a6os, Smad5, Smarca5, Smyd4, Snapc3, SNORA1, SNORA25, SNORA66, SNORA72, SNORA73, SNORA8, SNORD14, SNOU83B, Snx25, Sorbs1, Spcs3, Spire2, Sprr1a, Srsf1, Srsf11, Steap1,
Stimate, Stk4, Taf4b, Tango6, Tasp1, Tcam1, Tdrd7, Tenm4, Terf2, Tfdp1, Tfpi, Tfrc, Thnsl1, Thsd4, Thumpd3, Tlk2, Tm4sf1, Tmem208, Tmem45b, Tprkb, Tpx2, Traf1, Trappc5, Triap1, Trim14,
Trim16, Trim25, Trim47, Trmt5, Trnt1, Tspan2, Ttc13, Ttc9c, Ttpal, Tuba1a, Tubb2b, Tubgcp4, Txnl1, Txnl4b, U6, Ube3a, Ube3d, Ublcp1, Unkl, Urb2, Usp38, Usp9x, Utp14a, Utp20, Utp23,
Utp4, Vmn2r-ps112, Vps35, Vps36, Vps37a, Vps4a, Vps53, Wars1, Wdr4, Wrn, Wwc1, Wwp2, Xpo4, Yod1, Zcchc10, Zdhhc2, Zdhhc24, Zfp143, Zfp207, Zfp251, Zpr1, Zfp438, Zfp532, Zfp617, Zfp7,
Zfp81, Zfp810, Champ1, Zfp97, Zfp326, Zfp445
